Organism: Homo sapiens
Source: miEAA, miRTarBase mature

microRNAs (18):
hsa-miR-124-3p, hsa-miR-1266-5p, hsa-miR-135a-3p, hsa-miR-320e, hsa-miR-335-3p, hsa-miR-3663-5p, hsa-miR-3664-3p, hsa-miR-4269, hsa-miR-4514, hsa-miR-4518, hsa-miR-4692, hsa-miR-4714-3p, hsa-miR-4742-5p, hsa-miR-6131, hsa-miR-660-3p, hsa-miR-6715b-5p, hsa-miR-6843-3p, hsa-miR-6848-3p

microRNA set: FBXO17
